hypertrophic cardiomyopathy 14
Xenopus laevis, Alliance of Genome Resources disease annotations

A familial hypertrophic cardiomyopathy that has material basis in mutation in the MYH6 gene.

Identifier: DOID:0110320
Synonyms: cardiomyopathy familial hypertrophic 14; CMH14
Parent terms: is a familial hypertrophic cardiomyopathy
Evidence codes: IEA electronic annotation

Associated genes (2):
- myh6.S (myosin, heavy chain 6, cardiac muscle, alpha S homeolog): implicated via orthology, IEA based on MYH6 (Hsa)
- myh6.L (myosin, heavy chain 6, cardiac muscle, alpha L homeolog): implicated via orthology, IEA based on MYH6 (Hsa)
